Organism: Pseudomonas aeruginosa PAO1
Source: Gene Ontology annotations
Aspect: molecular function
Evidence codes: IBA biological aspect of ancestor; IEA electronic annotation

Genes annotated directly (1):
- adk: enables, IEA; IBA

GO term: AMP kinase activity
Catalysis of the reaction: ATP + AMP = 2 ADP.
Identifier: GO:0004017
Synonyms: adenylate kinase activity
Parent terms: is a nucleoside monophosphate kinase activity
